# positive regulation of protein localization to phagocytic vesicle (GO:1905171)

Organism: Homo sapiens
Source: miEAA, GO Annotations indirect mature

microRNAs (13):
hsa-miR-10b-5p hsa-miR-16-5p hsa-miR-205-3p hsa-miR-218-5p hsa-miR-3190-5p hsa-miR-3675-3p hsa-miR-3926 hsa-miR-4684-5p hsa-miR-4786-3p hsa-miR-548s hsa-miR-606 hsa-miR-6849-3p hsa-miR-95-5p
